establishment of protein localization to organelle (GO:0072594)
Drosophila melanogaster, FlyEnrichr library GO Biological Process 2018

Set type: genes annotated to a Gene Ontology biological process

Genes (40):
- Nup93-1 (Nucleoporin 93kD-1)
- Nup50 (Nucleoporin 50kD)
- Nup153 (Nucleoporin 153kD)
- CG10950 (uncharacterized protein)
- Ran (Ran)
- lwr (lesswright)
- Ran-like (Ran-like)
- Tnpo (Transportin)
- Fs(2)Ket (Female sterile (2) Ketel)
- cdm (cadmus)
- Gp210 (Glycoprotein 210 kDa)
- Nup133 (Nucleoporin 133kD)
- Nup75 (Nucleoporin 75kD)
- Nup205 (Nucleoporin 205kD)
- Tnpo-SR (Transportin-Serine/Arginine rich)
- Ntf-2 (Nuclear transport factor-2)
- Nup154 (Nucleoporin 154kD)
- Nup107 (Nucleoporin 107kD)
- msk (moleskin)
- Nup93-2 (Nucleoporin 93kD-2)
- Nup62 (Nucleoporin 62kD)
- CG10286 (uncharacterized protein)
- Sumo (Small ubiquitin like modifier)
- tim (timeless)
- CG14712 (uncharacterized protein)
- Nup54 (Nucleoporin 54kD)
- Nup98-96 (Nucleoporin 98-96kD)
- Ntf-2r (Nuclear transport factor-2-related)
- Ras85D (Ras oncogene at 85D)
- Nxt1 (NTF2-related export protein 1)
- mbo (members only)
- Nup214 (Nucleoporin 214kD)
- Sec13 (Secretory 13)
- scrib (scribble)
- Ipo9 (Importin 9)
- Nup188 (Nucleoporin 188kDa)
- Nup358 (Nucleoporin 358kD)
- Cse1 (Chromosome segregation 1)
- Impbeta11 (Importin beta11)
- Nup160 (Nucleoporin 160kD)
